Organism: Mus musculus
Source: MSigDB 2026.2.Mm, GO biological process

Members (53):
Rrs1 Riok3 Abt1 Riok2 Rrp9 Srfbp1 Heatr1 Dcaf13 Nop9 Nol11 Utp20 Ddx52 Nob1 Nop14 Wdr46 Rps13 Ngdn Tsr1 Lsm6 Rps16 Noc4l Utp6 Nol10 Pdcd11 Rpp40
Tbl3 Aatf Utp23 Rps28 Gtf2h5 Rps21 Ercc2 Rps14 Utp18 Riok1 Nat10 Rps19 Wdr3 Rrp36 Utp4 Utp25 Snu13 Tsr2 Bysl Nol7 Fcf1 Rcl1 Wdr43 Utp3 Trmt112
Pwp2 Kri1 Slx9

Gene list: GOBP_MATURATION_OF_SSU_RRNA
maturation of SSU-rRNA
Exact source: GO:0030490
